Pathway: GnRH Signaling Pathway
Species: Homo sapiens
Database: PathWhiz, Enrichment Map gene sets
Identifier: PW064816

Genes (47):
ACTN4 ADCY1 ATF4 CACNA1C CACNA1D CACNA1F CACNA1S CACNA2D2 CACNB1 CALML6 CAMK2A CDC42 CGA EGFR EGR1 ELK1 FSHB GNA11 GNAS GNRH1 GNRHR GRB2 HBEGF HRAS ITPR1
JUN LHB LRRC7 MAP2K1 MAP2K3 MAP2K7 MAP3K1 MAP3K2 MAPK1 MAPK14 MAPK8 MMP14 MMP2 PLA2G4B PLCB1 PLD1 PRKACA PRKCA PRKCB RAF1 SOS1 SRC
